Organism: Homo sapiens
Source: TransmiR v3, literature

Activated microRNAs (1):
- hsa-mir-9-3: PMID 25937343

Transcription factor: DLX5 (distal-less homeobox 5)
